PMC2742312-1479-7364-3-3-221-S3.PDF-27-CREB3L4 CREB3L4
Homo sapiens, Enrichr library Rummagene transcription factors

Study: PMC2742312
Set type: gene sets mined from supplementary tables of open-access papers
Resource: https://rummagene.com/

Genes (18):
- ADAR (adenosine deaminase RNA specific)
- CKS1B (CDC28 protein kinase regulatory subunit 1B)
- CREB3L4 (cAMP responsive element binding protein 3 like 4)
- FLAD1 (flavin adenine dinucleotide synthetase 1)
- HAX1 (HCLS1 associated protein X-1)
- IL6R (interleukin 6 receptor)
- JTB (jumping translocation breakpoint)
- KCNN3 (potassium calcium-activated channel subfamily N member 3)
- LENEP (lens epithelial protein)
- PBXIP1 (PBX homeobox interacting protein 1)
- PMVK (phosphomevalonate kinase)
- PYGO2 (pygopus family PHD finger 2)
- RAB13 (RAB13, member RAS oncogene family)
- SHC1 (SHC adaptor protein 1)
- TPM3 (tropomyosin 3)
- UBAP2L (ubiquitin associated protein 2 like)
- UBE2Q1 (ubiquitin conjugating enzyme E2 Q1)
- ZBTB7B (zinc finger and BTB domain containing 7B)
